Organism: Sus scrofa
Source: Gene Ontology annotations
Aspect: biological process
Evidence codes: IEA electronic annotation

Genes annotated directly (1):
- SHOX2 (SHOX homeobox 2): involved in, IEA

Further genes annotated to more specific terms (5):
- ISL1 (ISL LIM homeobox 1)
- MAML1 (mastermind like transcriptional coactivator 1)
- MESP1 (mesoderm posterior bHLH transcription factor 1)
- TBX18 (T-box transcription factor 18)
- TBX5 (T-box transcription factor 5)

GO term: cardiac pacemaker cell differentiation
The process in which a relatively unspecialized cell acquires specialized features of a pacemaker cell. Pacemaker cells are specialized cardiomyocytes that are responsible for regulating the timing of heart contractions.
Identifier: GO:0060920
Parent terms: is a cardiac muscle cell differentiation
Child terms with annotated genes: sinoatrial node cell differentiation (4); atrioventricular node cell differentiation (2); cardiac pacemaker cell development (5); cardiac pacemaker cell fate commitment (2)
